Organism: Gallus gallus
Source: Gene Ontology annotations
Aspect: biological process
Evidence codes: IBA biological aspect of ancestor; IEA electronic annotation

Genes annotated directly (1):
- SLC23A1 (solute carrier family 23 member 1): involved in, IBA; IEA

GO term: L-ascorbic acid transmembrane transport
The process in which L-ascorbic acid is transported across a lipid bilayer, from one side of a membrane to the other. L-ascorbate, (2R)-2-[(1S)-1,2-dihydroxyethyl]-4-hydroxy-5-oxo-2,5-dihydrofuran-3-olate, is vitamin C and has co-factor and anti-oxidant activities in many species.
Identifier: GO:0015882
Synonyms: L-ascorbate transport; vitamin C transport
Parent terms: is a monosaccharide transmembrane transport; is a vitamin transmembrane transport; is a carboxylic acid transmembrane transport
